erythropoietin
Homo sapiens, Harmonizome dataset GeneRIF Biological Term Annotations

Interacting selectively and non-covalently with the erythropoietin receptor. (Gene Ontology, GO_0005128)

Set type: biological term
Association: gene-biological term associations from literature-supported statements describing functions of genes
Measurement: association by literature curation

Genes (48):
ACTN3, AKT1, CD177, CD4, CTLA4, CXCR4, DPP4, EPAS1, EPO, EPOR, ESR1, FOXO3, FXN, GAB1, GATA2, GATA3, GATA4, HAMP, HIF1A, IL1A, IL3, IL6, ITPA, JAK2, NOTCH1,
PARP1, PIK3CA, PIK3CG, PLAT, PRL, PTPN6, RETN, S100B, SCARB1, SLC11A2, SMARCA1, SMARCA4, STAT5A, TERT, TMEM185A, TMEM185B, TNF, TRPC3, TRPC6, VDR, VEGFA, VHL, WNT1
